Organism: Mus musculus
Source: miEAA, miRTarBase mature

microRNAs (5):
mmu-miR-324-3p, mmu-miR-15a-5p, mmu-miR-149-5p, mmu-miR-26a-5p, mmu-miR-34b-5p

microRNA set: Ablim1
